steatocystoma multiplex
Rattus norvegicus, Rat Genome Database disease ontology annotations

A sebaceous gland disease characterized by the presence of multiple benign sebaceous cysts that has material basis in heterozygous mutation in the KRT17 gene on chromosome 17q21.2.

Identifier: DOID:0111556
Synonyms: multiple sebaceous cyst; multiple sebaceous cysts
Parent terms: is a pachyonychia congenita; is a sebaceous gland disease
Child terms with annotated genes: Sebocystomatosis (1)
Evidence codes: ISO sequence orthology

Genes annotated directly (1):
- Krt17 (keratin 17): ISO from CTD; ISO from OMIM; ISO from ClinVar PMID:11809119
